# RAPIA

Organism: Homo sapiens
Source: LncTarD

Positively regulated targets (1):
- ITGB1 (integrin subunit beta 1): Atherosclerosis, ceRNA(miR-183-5p), cell proliferation(+);apoptosis process(-); PMID 32268789
